Organism: Homo sapiens
Source: Enrichr library Rummagene transcription factors
Set type: gene sets mined from supplementary tables of open-access papers
Resource: https://rummagene.com/

Genes (61):
- TP53BP1 (tumor protein p53 binding protein 1)
- SMC3 (structural maintenance of chromosomes 3)
- TOPBP1 (DNA topoisomerase II binding protein 1)
- RPA2 (replication protein A2)
- SPAG1 (sperm associated antigen 1)
- RECQL5 (RecQ like helicase 5)
- TERF1 (telomeric repeat binding factor 1)
- IFT54 (intraflagellar transport 54)
- UBN2 (ubinuclein 2)
- UBA3 (ubiquitin like modifier activating enzyme 3)
- SEZ6L2 (seizure related 6 homolog like 2)
- TFDP1 (transcription factor Dp-1)
- DCAF1 (DDB1 and CUL4 associated factor 1)
- WAPL (WAPL cohesin release factor)
- WDR5 (WD repeat domain 5)
- RECQL4 (RecQ like helicase 4)
- UIMC1 (ubiquitin interaction motif containing 1)
- USP25 (ubiquitin specific peptidase 25)
- RPA3 (replication protein A3)
- RB1 (RB transcriptional corepressor 1)
- TMPO (thymopoietin)
- RPA1 (replication protein A1)
- SMC6 (structural maintenance of chromosomes 6)
- UBE3A (ubiquitin protein ligase E3A)
- TOR1AIP1 (torsin 1A interacting protein 1)
- TOP2A (DNA topoisomerase II alpha)
- UBE2T (ubiquitin conjugating enzyme E2 T)
- TKT (transketolase)
- TERF2IP (TERF2 interacting protein)
- TFDP2 (transcription factor Dp-2)
- RSBN1L (round spermatid basic protein 1 like)
- SUPT5H (SPT5 homolog, DSIF elongation factor subunit)
- TSPYL5 (TSPY like 5)
- UBE2A (ubiquitin conjugating enzyme E2 A)
- S100A7A (S100 calcium binding protein A7A)
- TERF2 (telomeric repeat binding factor 2)
- RFC1 (replication factor C subunit 1)
- RBM48 (RNA binding motif protein 48)
- UHRF2 (ubiquitin like with PHD and ring finger domains 2)
- USP1 (ubiquitin specific peptidase 1)
- S100A7P3 (S100 calcium binding protein A7 pseudogene 3)
- UNG (uracil DNA glycosylase)
- S100A7 (S100 calcium binding protein A7)
- UCHL5 (ubiquitin C-terminal hydrolase L5)
- RFC4 (replication factor C subunit 4)
- TARDBP (TAR DNA binding protein)
- SUMO2 (small ubiquitin like modifier 2)
- USP7 (ubiquitin specific peptidase 7)
- RRM2 (ribonucleotide reductase regulatory subunit M2)
- RBBP4 (RB binding protein 4, chromatin remodeling factor)
- SAP130 (Sin3A associated protein 130)
- RNF185 (ring finger protein 185)
- TLE1 (TLE family member 1, transcriptional corepressor)
- RBL2 (RB transcriptional corepressor like 2)
- SSRP1 (structure specific recognition protein 1)
- RAG2 (recombination activating 2)
- TFDP3 (transcription factor Dp family member 3)
- BUD23 (BUD23 rRNA methyltransferase and ribosome maturation factor)
- RBL1 (RB transcriptional corepressor like 1)
- UBTF (upstream binding transcription factor)
- TDRD7 (tudor domain containing 7)

Gene set: PMC4384327-12859 2014 432 MOESM6 ESM.pdf-44-RAG1 RAG1
Study: PMC4384327
